# SLC35B4

Organism: Gallus gallus
Source: miEAA, miRTarBase mature

microRNAs (4):
- gga-miR-1555-3p
- gga-miR-1612
- gga-miR-1700
- gga-miR-1741
